very long-chain fatty acid biosynthetic process
Xenopus tropicalis, Gene Ontology annotations

The chemical reactions and pathways resulting in the formation of a very long-chain fatty acid. A very long-chain fatty acid has an aliphatic tail containing more than 22 carbons.

Identifier: GO:0042761
Synonyms: very-long-chain fatty acid anabolism; very-long-chain fatty acid biosynthesis; very-long-chain fatty acid biosynthetic process; very-long-chain fatty acid formation; very-long-chain fatty acid synthesis
Parent terms: is a very long-chain fatty acid metabolic process; is a fatty acid biosynthetic process
Aspect: biological process
Evidence codes: IBA biological aspect of ancestor; IEA electronic annotation; ISS sequence or structural similarity

Genes annotated directly (1):
- elovl5 (ELOVL fatty acid elongase 5): acts upstream of or within, IEA; ISS | involved in, IBA

Genes annotated directly: acts upstream of or within, IEA | involved in, IBA (6):
elovl1, elovl2, elovl3, elovl4, elovl6, elovl7

Genes annotated directly: involved in, IBA (7):
tecr, hacd1, tecrl2, hacd2, hacd4, hacd3, MGC115163
